# boldine methiodide

Organism: Homo sapiens
Source: DSigDB
Evidence: Therapeutic Target Database

Inhibitor (4):
CHRFAM7A, CHRNA4, CHRNA7, CHRNB2
